# ADP transport

Organism: Homo sapiens
Source: Gene Ontology annotations
Aspect: biological process
Evidence codes: IBA biological aspect of ancestor; IDA direct assay; IEA electronic annotation; IMP mutant phenotype; ISS sequence or structural similarity

The directed movement of ADP, adenosine diphosphate, into, out of or within a cell, or between cells, by means of some agent such as a transporter or pore.

Genes annotated directly (9):
- SLC17A9 (solute carrier family 17 member 9): acts upstream of or within, IMP PMID:18375752
- SLC25A17 (solute carrier family 25 member 17): involved in, IEA
- SLC25A23 (solute carrier family 25 member 23): involved in, IBA
- SLC25A24 (solute carrier family 25 member 24): involved in, IBA
- SLC25A25 (solute carrier family 25 member 25): involved in, IBA
- SLC25A4 (solute carrier family 25 member 4): involved in, IMP PMID:27693233; IDA PMID:30046662
- SLC25A41 (solute carrier family 25 member 41): involved in, ISS; IBA; IEA
- SLC25A42 (solute carrier family 25 member 42): involved in, IDA PMID:19429682
- SLC35B1 (solute carrier family 35 member B1): involved in, IEA

Further genes annotated to more specific terms (3):
SLC25A31 SLC25A5 SLC25A6

Identifier: GO:0015866
Parent terms: is a purine ribonucleotide transport; is a adenine nucleotide transport
Child terms with annotated genes: mitochondrial ADP transmembrane transport (5)
